Relations of Homo sapiens IQCM in curated interaction databases, through Pathway Commons

IQCM interacts with BRD2 (BioGRID) [PMID 31753913]; KIF14 (BioGRID) [PMID 31586073].